osteogenesis imperfecta type 6
Homo sapiens, Rat Genome Database disease ontology annotations

An osteogenesis imperfecta that has material basis in mutation in the SERPINF1 gene on chromosome 17p13.3.

Identifier: DOID:0110350
Synonyms: OI6; OI, type VI; osteogenesis imperfecta, type VI; SERPINF1-RELATED CONDITION
Parent terms: is a monogenic disease; is a osteogenesis imperfecta
Evidence codes: EXP inferred from experiment; IAGP association of genotype and phenotype; ISS sequence or structural similarity

Genes annotated directly (1):
- SERPINF1 (serpin family F member 1): EXP from CTD; IAGP from ClinVar; IAGP from OMIM; 8 more
